Organism: Rattus norvegicus
Source: miEAA, miRBase Seed family mature

microRNAs (1):
rno-miR-196c-3p

microRNA set: CAACAAC
